Disease: infantile myofibromatosis 1
Species: Caenorhabditis elegans
Database: Alliance of Genome Resources disease annotations
Description: An infantile myofibromatosis that has material basis in heterozygous mutation in the PDGFRB gene on chromosome 5q32.
Identifier: DOID:0070666
Synonyms: IMF1
Parent terms: is a autosomal dominant disease; is a infantile myofibromatosis
Evidence codes: IEA electronic annotation

Associated genes (1):
- F59F5.3 (Protein kinase domain-containing protein): implicated via orthology, IEA based on PDGFRB (Hsa)
